Curated Gene Ontology annotations of one organism
Evidence codes: IDA direct assay

(13S)-vitexifolin A synthase activity (molecular function, GO:0062204)
- TPS2 (Class I diterpene synthase 2, chloroplastic): enables, IDA PMID:29315936

9,13-epoxylabda-14-ene synthase activity (molecular function, GO:0106239)
- TPS2: enables, IDA PMID:29315936

Labd-13(16),14-diene-9-ol synthase activity (molecular function, GO:0062202)
- TPS6 (Class I diterpene synthase TPS6, chloroplastic): enables, IDA PMID:29315936

Viteagnusin D synthase activity (molecular function, GO:0062203)
- TPS2: enables, IDA PMID:29315936

ent-kaurene synthase activity (molecular function, GO:0009899)
- TPS4 (Ent-kaurene synthase TSP4, chloroplastic): enables, IDA PMID:29315936

kolavenyl diphosphate synthase activity (molecular function, GO:0106242)
- TPS5 (Kolavenyl diphosphate synthase TPS5, chloroplastic): enables, IDA PMID:29315936

labd-13Z-ene-9,15,16-triol synthase activity (molecular function, GO:0106240)
- CYP76BK1 (Labd-13Z-ene-9,15,16-triol synthase, chloroplastic): enables, IDA PMID:29315936

peregrinol diphosphate synthase activity (molecular function, GO:0106238)
- TPS1 (Peregrinol diphosphate synthase TPS1, chloroplastic): enables, IDA PMID:29315936

syn-copalyl diphosphate synthase activity (molecular function, GO:0051498)
- TPS3 (Syn-copalyl diphosphate synthase TPS3, chloroplastic): enables, IDA PMID:29315936

syn-isopimara-7,15-diene synthase activity (molecular function, GO:0106243)
- TPS6: enables, IDA PMID:29315936

Organism: Vitex agnus-castus
